regulation of neurogenesis (GO:0050767)
Drosophila melanogaster, FlyEnrichr library GO Biological Process GeneRIF

Set type: genes linked to the term through PubMed papers that mention both

Genes (11):
Esyt2, N, tkv, svp, Abl, Nlg4, mir-7, pon, numb, ey, comm
